Gene list: Melanocytes
Species: Homo sapiens
Database: Enrichr library PanglaoDB Augmented 2021
Set type: marker genes of a cell type
Resource: https://panglaodb.se/

Genes (133):
- AFAP1L1 (actin filament associated protein 1 like 1)
- AHNAK2 (AHNAK nucleoprotein 2)
- AHR (aryl hydrocarbon receptor)
- AMOTL2 (angiomotin like 2)
- ANGPTL2 (angiopoietin like 2)
- ANTXR1 (ANTXR cell adhesion molecule 1)
- BMI1 (BMI1 proto-oncogene, polycomb ring finger)
- BNC2 (basonuclin zinc finger protein 2)
- CALD1 (caldesmon 1)
- CAV1 (caveolin 1)
- CCDC80 (coiled-coil domain containing 80)
- CCN5 (cellular communication network factor 5)
- CCND1 (cyclin D1)
- CHST3 (carbohydrate sulfotransferase 3)
- COL12A1 (collagen type XII alpha 1 chain)
- COL16A1 (collagen type XVI alpha 1 chain)
- COL1A1 (collagen type I alpha 1 chain)
- COL4A1 (collagen type IV alpha 1 chain)
- COL4A2 (collagen type IV alpha 2 chain)
- COL5A2 (collagen type V alpha 2 chain)
- COL6A1 (collagen type VI alpha 1 chain)
- CRABP1 (cellular retinoic acid binding protein 1)
- CRYAB (crystallin alpha B)
- CSPG4 (chondroitin sulfate proteoglycan 4)
- CTNS (cystinosin, lysosomal cystine transporter)
- DCT (dopachrome tautomerase)
- DDR2 (discoidin domain receptor tyrosine kinase 2)
- DKK3 (dickkopf Wnt signaling pathway inhibitor 3)
- DOCK1 (dedicator of cytokinesis 1)
- DST (dystonin)
- ECM1 (extracellular matrix protein 1)
- EGFR (epidermal growth factor receptor)
- EHD2 (EH domain containing 2)
- EMP1 (epithelial membrane protein 1)
- ENPP1 (ectonucleotide pyrophosphatase/phosphodiesterase 1)
- EPAS1 (endothelial PAS domain protein 1)
- EPS8 (EGFR pathway substrate 8, signaling adaptor)
- FAM114A1 (family with sequence similarity 114 member A1)
- FAP (fibroblast activation protein alpha)
- FBN1 (fibrillin 1)
- FILIP1L (filamin A interacting protein 1 like)
- FKBP9 (FKBP prolyl isomerase 9)
- FLG (filaggrin)
- FN1 (fibronectin 1)
- FRMD6 (FERM domain containing 6)
- FSTL1 (follistatin like 1)
- GLI3 (GLI family zinc finger 3)
- GNG12 (G protein subunit gamma 12)
- GPC1 (glypican 1)
- GPNMB (glycoprotein nmb)
- HMCN1 (hemicentin 1)
- HSPB1 (heat shock protein family B (small) member 1)
- HSPB8 (heat shock protein family B (small) member 8)
- HSPG2 (heparan sulfate proteoglycan 2)
- HTRA1 (HtrA serine peptidase 1)
- IL24 (interleukin 24)
- ITGAV (integrin subunit alpha V)
- KLC2 (kinesin light chain 2)
- LAMA4 (laminin subunit alpha 4)
- LAMB1 (laminin subunit beta 1)
- LAMB2 (laminin subunit beta 2)
- LAMC1 (laminin subunit gamma 1)
- LOX (lysyl oxidase)
- LOXL2 (lysyl oxidase like 2)
- LRRC15 (leucine rich repeat containing 15)
- LUM (lumican)
- MC1R (melanocortin 1 receptor)
- MEN1 (menin 1)
- MITF (melanocyte inducing transcription factor)
- MLANA (melan-A)
- MMP14 (matrix metallopeptidase 14)
- MMP2 (matrix metallopeptidase 2)
- NAV2 (neuron navigator 2)
- NRP2 (neuropilin 2)
- OSMR (oncostatin M receptor)
- PALLD (palladin, cytoskeletal associated protein)
- PARVA (parvin alpha)
- PAX3 (paired box 3)
- PCDHGC3 (protocadherin gamma subfamily C, 3)
- PHLDB1 (pleckstrin homology like domain family B member 1)
- PLAT (plasminogen activator, tissue type)
- PLPP3 (phospholipid phosphatase 3)
- PMEL (premelanosome protein)
- PMP22 (peripheral myelin protein 22)
- POMC (proopiomelanocortin)
- POSTN (periostin)
- PPARA (peroxisome proliferator activated receptor alpha)
- PPARD (peroxisome proliferator activated receptor delta)
- PPARG (peroxisome proliferator activated receptor gamma)
- PPFIBP1 (PPFIB scaffold protein 1)
- PRICKLE2 (prickle planar cell polarity protein 2)
- PRKCA (protein kinase C alpha)
- PRKN (parkin RBR E3 ubiquitin protein ligase)
- PRRX1 (paired related homeobox 1)
- PTGDS (prostaglandin D2 synthase)
- PTN (pleiotrophin)
- PTPN14 (protein tyrosine phosphatase non-receptor type 14)
- PTPN21 (protein tyrosine phosphatase non-receptor type 21)
- PXDC1 (PX domain containing 1)
- RAB38 (RAB38, member RAS oncogene family)
- RAI14 (retinoic acid induced 14)
- RASAL2 (RAS protein activator like 2)
- RASSF8 (Ras association domain family member 8)
- RHBDF1 (rhomboid 5 homolog 1)
- RND3 (Rho family GTPase 3)
- S100A16 (S100 calcium binding protein A16)
- SASH1 (SAM and SH3 domain containing 1)
- SH3PXD2B (SH3 and PX domains 2B)
- SLC45A2 (solute carrier family 45 member 2)
- SLK (STE20 like kinase)
- SNAI2 (snail family transcriptional repressor 2)
- SOX9 (SRY-box transcription factor 9)
- SRPX (sushi repeat containing protein X-linked)
- SRPX2 (sushi repeat containing protein X-linked 2)
- STARD13 (StAR related lipid transfer domain containing 13)
- SYDE1 (synapse defective Rho GTPase activating protein 1)
- SYNC (syncoilin, intermediate filament protein)
- TANC1 (tetratricopeptide repeat, ankyrin repeat and coiled-coil containing 1)
- TEAD1 (TEA domain transcription factor 1)
- TFAP2A (transcription factor AP-2 alpha)
- THBS2 (thrombospondin 2)
- TIMP3 (TIMP metallopeptidase inhibitor 3)
- TNC (tenascin C)
- TNS2 (tensin 2)
- TP63 (tumor protein p63)
- TPH2 (tryptophan hydroxylase 2)
- TRPM1 (transient receptor potential cation channel subfamily M member 1)
- TYR (tyrosinase)
- TYRP1 (tyrosinase related protein 1)
- UACA (uveal autoantigen with coiled-coil domains and ankyrin repeats)
- WWTR1 (WW domain containing transcription regulator 1)
- YAP1 (Yes1 associated transcriptional regulator)
- ZC3H7A (zinc finger CCCH-type containing 7A)
